Organism: Homo sapiens
Source: Orphanet rare diseases and associated genes

Associated genes (1):
- DOCK2 (dedicator of cytokinesis 2): disease-causing germline mutation(s) (loss of function), PMID:26083206

Disease: Combined immunodeficiency due to DOCK2 deficiency
A rare, primary combined T and B cell immunodeficiency characterized by early-onset of recurrent, invasive viral and bacterial infections associated with T and B cell lymphopenia, functional defects in T and B cells, poor antibody response and thrombocytopenia. Depending on the type of infectious agent, variable clinical manifestations commonly include recurrent pneumonia, bronchiolitis, otitis media, meningoencephalitis, colitis, and diarrhea, leading to fatal multiorgan failure in severe cases.
Identifier: ORPHA:447737
Parent terms: is a Rare immune disease with inflammatory bowel disease; is a Combined immunodeficiency with low immunoglobulins and normal B cells
